Set: Waist Circumference
Species: Homo sapiens
Database: Harmonizome dataset dbGAP Gene-Trait Associations
Description: The measurement around the body at the level of the ABDOMEN and just above the hip bone. The measurement is usually taken immediately after exhalation. (Experimental Factor Ontology, EFO_0004342)
Set type: trait
Association: gene-trait associations curated from genetic association studies
Measurement: genetic association by data aggregation from genome-wide association and other genetic association studies

Genes (146):
FTO UMOD BBX LIN28B NRXN3 TPH2 CWC27 RPL23P9 SCHIP1 PPP2R3C CCDC169 ASPHD1 CDH12 ANKS1B SEZ6L2 FAM177A1 SP140 PTPRG IL1RAP KLHL36 SOS2 ACOT11 ASAP2 KSR2 NEB
ANO3 CCND3 GAD2 SP110 LY86-AS1 DPT ZFHX3 ILRUN LDLRAD4 KALRN PCAT4 DNAH10 TENM4 KANK4 UBASH3B COL4A1 MED27 OR7G1 SLC39A12 CTNNA3 SLF2 SLC9A9 SH3BP5 GRIK4 BLTP3A
PCDH7 UBE2J2 EDDM3DP CDKL1 EPAS1 UBE2G2 SRPK2 ZFAT TLE1 LHFPL6 KIF26A ERC1 SPART TANC1 SMYD3 CHN2 CACNG2 FANK1 CACNA2D3 BCCIP DHX32 DLG2 FHIT PACRG AMBP
LMO7 RYR2 SORCS2 TKT SULT2B1 ACOD1 RBM47 EVA1A HDAC9 AGBL1 L2HGDH DMAC2L PFKP FAM13A RNF215 SEC14L2 KLF12 SLC24A2 CDH13 PCP4 RGS6 CCDC88C CSMD3 TOB1 GABRB1
FARP1 KCNJ9 IL6 CTSD CYFIP1 SLC7A2 CAMTA1 CDKN2D SARDH STON1 STON1-GTF2A1L GET3 TGIF1 ECT2L LPAR1 NRG1 HAS3 PLEKHG5 NKAIN2 NPAS3 TLE4 SAMD4A KCND3 OPRM1 IPCEF1
RBBP5 SNX25 MYO18B LRBA KRI1 CUBN NALF1 TSPAN11 NUP85 CDH23 SLC14A2 C10orf105 EDIL3 PAX7 SUMO3 C11orf24 MEIS2 DIPK1C OR51I2 SPIDR KIAA1614
